# Stem cell:Molar

Organism: Homo sapiens
Source: Enrichr library CellMarker Augmented 2021
Set type: marker genes of a cell type
Resource: http://biocc.hrbmu.edu.cn/CellMarker/

Genes (96):
ADAM12, ADAMTS12, ADAMTSL1, ADGRA2, ADGRL4, ANGPTL2, AOX1, AXL, BGN, C1QTNF5, C1R, C1S, CALD1, CAV1, CCDC80, CDH11, CLMP, COL12A1, COL16A1, COL1A1, COL1A2, COL3A1, COL4A1, COL4A2, COL5A1,
COL5A2, COL6A1, COL6A2, COL6A3, CSPG4, DAB2, DCN, DDR2, DKK3, ECM1, EFEMP1, EFEMP2, EHD2, EMILIN1, EMP1, ENG, FAM114A1, FAP, FBN1, FN1, FSTL1, GLT8D2, HSPB6, HSPG2, HTRA1,
IGFBP4, IGFBP6, IGFBP7, ISLR, ITGB1, ITGBL1, LOX, LOXL2, LRRC15, LTBP2, LUM, MEDAG, MFAP4, MMP14, MMP2, MRC2, MRGPRF, MXRA5, MYL9, NID2, NNMT, OLFML3, PCDH18, PCOLCE, PDGFRA,
PDGFRB, POSTN, PRRX1, SERPINE1, SNAI2, SPARC, SRPX, SRPX2, SSC5D, SYDE1, TAGLN, TEK, TGFB1I1, THBS1, THBS2, THY1, TIMP3, TNC, TPM2, TWIST2, VEGFC
